Organism: Rattus norvegicus
Source: miRDB v6.0
Method: targets predicted by MirTarget, scored from 50 to 100; a score above 80 is most likely real

Predicted targets, score 80 to 90 (82):
Abhd13 Aida Akap10 Ankrd44 Bbs7 Bcat2 Bcl2l11 Bsdc1 Ccnc Cdk16 Cog3 Col1a2 Ddc Ddx3x Dstyk Dus2 Dusp5 Dynlt3 Ezh2 Fam135a Fam20c Fkbp1a Fmr1 Fzd10 Gata6
Glra1 Gnpda2 Gramd1b Gramd2b Grid2 Grip2 Grp Hao2 Herc2 Insig1 Itga8 Klhl29 Lats2 Luzp1 Mapk8 Mier3 Mylip Nefh Npc1 Nr1d2 Osbpl8 Pcmtd1 Per2 Pias4 Plekha1
Polk Pon2 Ppp1r12c Prkar1b Rad21 Rgl1 Rig1 Rimbp2 Rnf180 Scaf11 Sim2 Slc25a32 Slc38a2 Snap29 Sorl1 Sort1 Srpra Stk39 Syap1 Synj1 Tacc2 Tagap Tcf21 Tmem229a Tnpo1
Tpcn1 Trak2 Ube2z Wasl Wrnip1 Zfp385d Zim1

Predicted targets, score 90 to 100 (68):
- Aars1 (alanyl-tRNA synthetase 1)
- Adam10 (ADAM metallopeptidase domain 10)
- Adamtsl3 (ADAMTS-like 3)
- Arf1 (ARF GTPase 1)
- Armc1 (armadillo repeat containing 1)
- Atxn3 (ataxin 3)
- Bcl11b (BCL11 transcription factor B)
- Bloc1s4 (biogenesis of lysosomal organelles complex 1 subunit 4)
- Bltp1 (bridge-like lipid transfer protein family member 1)
- Btg2 (BTG anti-proliferation factor 2)
- Cbln4 (cerebellin 4 precursor)
- Ccnjl (cyclin J-like)
- Cd69 (Cd69 molecule)
- Cdca7l (cell division cycle associated 7 like)
- Cldn11 (claudin 11)
- Dcaf6 (DDB1 and CUL4 associated factor 6)
- Dnajb9 (DnaJ heat shock protein family (Hsp40) member B9)
- Dyrk2 (dual specificity tyrosine phosphorylation regulated kinase 2)
- Edem1 (ER degradation enhancing alpha-mannosidase like protein 1)
- Fnip1 (folliculin interacting protein 1)
- Gata2 (GATA binding protein 2)
- Gfpt2 (glutamine-fructose-6-phosphate transaminase 2)
- Hivep1 (HIVEP zinc finger 1)
- Hnf1b (HNF1 homeobox B)
- Hps6 (HPS6, biogenesis of lysosomal organelles complex 2 subunit 3)
- Isca1 (iron-sulfur cluster assembly 1)
- Itga5 (integrin subunit alpha 5)
- Itpr1 (inositol 1,4,5-trisphosphate receptor, type 1)
- Itprid2 (ITPR interacting domain containing 2)
- Klf4 (KLF transcription factor 4)
- Klhl14 (kelch-like family member 14)
- Kmt5b (lysine methyltransferase 5B)
- Lhfpl2 (LHFPL tetraspan subfamily member 2)
- Man2a1 (mannosidase, alpha, class 2A, member 1)
- Map1b (microtubule-associated protein 1B)
- Nefm (neurofilament medium chain)
- Nox4 (NADPH oxidase 4)
- P3h3 (prolyl 3-hydroxylase 3)
- Pcolce2 (procollagen C-endopeptidase enhancer 2)
- Peak1 (pseudopodium-enriched atypical kinase 1)
- Pip5k1c (phosphatidylinositol-4-phosphate 5-kinase type 1 gamma)
- Pkdcc (protein kinase domain containing, cytoplasmic)
- Plekhb2 (pleckstrin homology domain containing B2)
- Pnisr (PNN interacting serine and arginine rich protein)
- Pp2d1 (protein phosphatase 2C-like domain containing 1)
- Ppcs (phosphopantothenoylcysteine synthetase)
- Ppp1r37 (protein phosphatase 1, regulatory subunit 37)
- Ptar1 (protein prenyltransferase alpha subunit repeat containing 1)
- Ptpro (protein tyrosine phosphatase, receptor type, O)
- Rbpms2 (RNA binding protein, mRNA processing factor 2)
- Rgs17 (regulator of G-protein signaling 17)
- Rhpn2 (rhophilin, Rho GTPase binding protein 2)
- Rsbn1 (round spermatid basic protein 1)
- Slc12a5 (solute carrier family 12 member 5)
- Slc17a6 (solute carrier family 17 member 6)
- Slc24a3 (solute carrier family 24 member 3)
- Spryd4 (SPRY domain containing 4)
- Tef (TEF transcription factor, PAR bZIP family member)
- Tent4a (terminal nucleotidyltransferase 4A)
- Tfdp2 (transcription factor Dp-2)
- Tgif1 (TGFB-induced factor homeobox 1)
- Tob1 (transducer of ErbB-2.1)
- Ttc9 (tetratricopeptide repeat domain 9)
- Ugp2 (UDP-glucose pyrophosphorylase 2)
- Usp28 (ubiquitin specific peptidase 28)
- Usp36 (ubiquitin specific peptidase 36)
- Xrn1 (5'-3' exoribonuclease 1)
- Zfp287 (zinc finger protein 287)

Transcript models since retired from RefSeq, score 80 or more (1):
- NM_001105789

microRNA: rno-miR-32-5p
